Set: SNU423
Species: Homo sapiens
Database: Harmonizome dataset CCLE Cell Line Gene CNV Profiles
Set type: cell line
Association: gene-cell line associations by copy number variation of gene across cell lines
Measurement: copy number variation by microarray

High copy number (313):
GUSBP2, OR52E4, SHLD2P1, LINC00474, PAPPA, LOC283194, TSTD3P, MCHR2-AS1, COQ3, PNISR, USP45, FAXC, PRDM13, CCNC, NDUFAF4, GPR63, FHL5, UFL1, MCHR2, MIR4643, SLC6A10P, TSG1, EPHA7, MMS22L, POU3F2,
KLHL32, FBXL4, MIR2113, MANEA, SIM1, MIR4464, BACH2, CFAP206, LIN28B-AS1, AKIRIN2, ORC3, GJA10, LYRM2, MDN1, LINC01590, C6orf163, SMIM8, SPACA1, POPDC3, POPDC1-AS1, POPDC1, RARS2, SLC35A1, FAM74A3, SPATA31A3,
HACE1, MAP3K7, CASP8AP2, AMD1, SRSF12, PNRC1, PM20D2, GABRR1, HTR1E, CGA, ZNF292, GJB7, UBE2J1, RRAGD, PREP, FUT9, LIN28B, SNX3, SCML4, ANKRD6, ARMC2, CEP57L1, SESN1, GPR6, GABRR2,
RPF2, GTF3C6, RNGTT, GSTM2P1, CCDC162P, CD164, DDO, METTL24, NR2E1, GRIK2, MTRES1, SNHG5, SNORD50B, SNORD50A, HDAC2, TBX18, SLC16A10, MROCKI, MARCKS, RIPPLY2, CEP162, MRAP2, CDC40, WASF1, SYNCRIP,
SMPD2, PPIL6, MICAL1, RWDD1, CDK19, LINC00222, SNX14, CALHM5, CALHM4, SEC63, HS3ST5, ZBTB24, OSTM1, FOXO3, SLC22A16, ATG5, PRDM1, FAM162B, KPNA5, ZUP1, SOBP, PDSS2, RSPH4A, CALHM6, TRAPPC3L,
PRSS35, SLC60A2, TSPYL1, CNR1, CRYBG1, CYB5R4, FIG4, DSE, ASF1A, MCM9, NT5E, MIR548B, HTR1B, AFG1L, LOC100422737, BEND3, RFPL4B, MBL2, QRSL1, RTN4IP1, TSPYL4, RWDD2A, PGM3, SNAP91, COL10A1,
NT5DC1, TPI1P3, TRAF3IP2-AS1, TRAF3IP2, REV3L, TENT5A, UBE3D, DOP1A, LOC285762, ME1, AK9, CCDC6, LINC01553, VGLL2, RFX6, GPRC6A, TMEM200A, MRLN, SLC16A9, LINC02880, FAM229B, CCN6, TUBE1, LAMA4, LOC100287632,
L3MBTL3, IRAK1BP1, HMGN3-AS1, TMEM244, TAAR3P, TAAR2, TAAR1, NUS1, ASCC3, ROS1, SAMD3, IBTK, GJA1, ELOVL4, TTK, FAM184A, SH3BGRL2, COL12A1, MIR3924, FAM133CP, C6orf58, PHIP, HMGN3, BRD7P3, LRMDA,
TAAR5, DKK1, PRKG1-AS1, FRK, DCBLD1, GOPC, ARHGAP18, FYN, TPBG, UBE2D1, TFAM, CISD1, IPMK, MTCL3, KIAA0408, LCA5, ZNF658, PHYHIPL, THEMIS, AKAP7, MAN1A1, SMLR1, HSF2, SERINC1, LOC390705,
CLVS2, ANK3, LINC01621, ANKRD36B, SNORD101, RPS12, SNORD100, SNORA33, SLC18B1, STX7, VNN3P, VNN2, TAAR6, TAAR8, VNN1, TAAR9, OPRM1, ZWINT, RNF217-AS1, ARG1, TBC1D32, EPB41L2, TMEM242, FABP7, SMPDL3A,
FAM13C, LAMA2, IPCEF1, TRDN, CEP85L, SLC35F1, HDDC2, RNF146, ECHDC1, RSPO3, LINC01013, CENPW, COX7A2, LOC100506804, CDC50A, CCN2, COL9A1, CTAGE9, MED23, OR2A4, ENPP3, LINC00602, LINC00473, RNF217, LMBRD1,
MYO6, MIR548A2, SCAF8, CLDN20, TFB1M, MTRNR2L5, BCKDHB, RPS6KA2-IT1, MIR1913, PLN, TBXT, LINC01312, TCF21, PTPRK, SENP6, LGSN, LINC00326, C6orf118, PDE10A, TPD52L1, ENPP1, CNKSR3, SFT2D1, PRR18, LOC100289495,
MPC1, HEY2, TBPL1, COL19A1, SLC2A12, PI4KAP2, KCNQ5-AS1, PKIB, MIR3939, RNASET2, LOC643623, BICC1, RIMS1

Low copy number (261):
TEKT1, AFP, IL23R, CHST9, RFWD3, ZNF652, NEK11, C6, SULF1, UGT8, MIR577, CLEC18B, OSTC, GAR1, RRH, PITX2, ENPEP, CFI, SFTPA1, ETNPPL, LEF1-AS1, RPL34, LRIT3, CISD2, CENPE,
SGMS2, CYP2U1, SPP1, PIGY, HERC6, PYURF, HERC5, NAP1L5, FAM13A-AS1, LINC01216, MIR1243, AP1AR, TIFA, FAM241A, AIMP1, NPNT, SOX5, PPP3CA-DT, SEC24B-AS1, HADH, PLA2G12A, CASP6, BDH2, H2AZ1, DNAJB14,
LAMTOR3, LOC256880, DAPP1, DDIT4L, MTTP, ADH7, C4orf17, TRMT10A, ADH1B, ARSJ, IBSP, DMP1, NUDT9, MICU3, PKD2, HSP90AB3P, HSD17B11, CXCL8, CXCL6, PPBP, PPBPP2, CXCL5, CXCL3, PF4, CXCL1,
NEUROG2, MIR302C, MIR302B, MIR302A, MIR302D, MIR367, LARP7, PDE4B, NKX6-1, LOC400736, GIMD1, GPRIN3, TIGD2, WDFY3-AS2, SLC39A8, LOC728040, INTS12, SLC9B2, NXN, PAPSS1, MIR3684, EIF4E, METAP1, TACR3, PLCG2,
SLC9B1, ADH1A, PCNAP1, ADH4, ADH5, LOC441025, RBL1, LOC100506085, HERC3, MEPE, DSPP, SPARCL1, PPM1K, ALB, KLHL8, HSD17B13, CXCL2, PF4V1, ZGRF1, CDS1, GK2, NAA11, CXXC4, MANBA, SEC24B,
MIR4451, EPGN, DKK2, SNCA-AS1, MMRN1, ADH6, COX18, PRAMEF15, PRAMEF9, PRAMEF14, LEF1, MIR5705, BMP2K, PAQR3, CDKL2, THAP6, ODAPH, RCHY1, LOC100506746, C4orf36, SLC10A6, NFKB1, AFM, GSTCD, SOWAHB,
AREG, MCUB, PRDM8, COL25A1, NDST4, EMCN, WDFY3, LOC100507053, NAAA, SDAD1, PPEF2, CXCL10, CXCL9, CXCL11, SCARB2, STBD1, NUP54, ART3, PDHA2, RPL34-DT, MIR4450, ALPK1, CCNG2, MRPL1, ANXA3,
TBCK, UBE2D3, RASSF6, EGF, GUCY1B2, USO1, EREG, BTC, TPH2, FGF5, PCAT4, LINC00989, RASGEF1B, BMP3, LINC00575, TMEM150C, HNRNPDL, ENOPH1, COQ2, HPSE, G3BP2, SNCA, DPH6-DT, ADH1C, STPG2,
SEPTIN11, CCNI, CNOT6L, PARM1, ANTXR2, IGSF3, NPFFR2, ARHGEF38-IT1, BMPR1B, PRKG2, MIR575, ABRAXAS1, GPAT3, MRPS18C, HELQ, PLAC8, PPP3CA, LINC01094, TET2, RELN, SMARCAD1, ATOH1, ANKRD17, FAM13A, BANK1,
THAP9, THAP9-AS1, SEC31A, COPS4, FAM47E-STBD1, MTHFD2L, SHROOM3, CXCL13, RAP1GDS1, AFF1, PDLIM5, FAM47E, SMIM35, LIN54, HNRNPD, TAFA4, TRPC3, ARHGEF38, HPGDS, ADAMTS3, TSPAN5, PPA2, ELOVL6, PTPN13, ANK2,
MIR548G, ANKRD36, WDR11, CRIM1, ZDHHC11, SCD5, FRAS1, CCDC158, ABCG2, CFAP299, CAMK2D
